Organism: Homo sapiens
Source: CellMarker 2.0
Tissue: Bone marrow
Condition: normal

Marker genes (2):
- CD34 (CD34 molecule): experiment (PMID 31160568)
- CD45RA: experiment (PMID 31160568)

Cell type: Multilymphoid progenitor cell, Bone marrow
Papers: A comprehensive single cell transcriptional landscape of human hematopoietic progenitors. Nature communications 2019 (PMID 31160568)
